LIPC (Homo sapiens): relations recorded in curated interaction databases

LIPC interacts with ADHFE1 (IntAct/BioGRID) [PMID 21988832]; APOB (BioGRID/HPRD) [PMID 9685400]; ATP4A (IntAct/BioGRID) [PMID 28514442, 33961781]; LMF1 (BioGRID) [PMID 19783858]; LRP1 (BioGRID/HPRD) [PMID 7721852]; MOV10 (BioGRID) [PMID 22658674]; MTMR1 (IntAct/BioGRID) [PMID 28514442, 33961781]; TTC7A (BioGRID) [PMID 33961781]; ZNF517 (BioGRID) [PMID 33961781].